# fluorosis

Organism: Homo sapiens
Source: Harmonizome dataset GeneRIF Biological Term Annotations
Set type: biological term
Association: gene-biological term associations from literature-supported statements describing functions of genes
Measurement: association by literature curation

Genes (9):
CASP3, BGLAP, TP53, ESR2, COL1A2, MPO, EIF2AK3, RELA, MAPK14
